Organism: Rattus norvegicus
Source: Alliance of Genome Resources disease annotations
Evidence codes: IEA electronic annotation

Associated genes (1):
- Rs1 (retinoschisin 1): implicated via orthology, IEA based on RS1 (Hsa), Rs1 (Mmu)

Disease: X-linked juvenile retinoschisis 1
A retinoschisis characterized by schisis (splitting) of the neural retina leading to reduced visual acuity in males due that has material basis in the RS1 gene on chromosome Xp22.
Identifier: DOID:0060763
Synonyms: congenital X-linked retinoschisis; juvenile retinoschisis, X chromosome-linked; RS1; X-linked juvenile retinoschisis; X-linked retinoschisis; XLRS
Parent terms: is a X-linked recessive disease; is a retinoschisis
